Cell type: Pan astrocyte, Brain
Species: Mus musculus
Database: CellMarker 2.0
Papers: Astrocyte layers in the mammalian cerebral cortex revealed by a single-cell in situ transcriptomic map. Nature neuroscience 2020 (PMID 32203496)
Tissue: Brain
Condition: normal

Marker genes (1):
- Aldh1l1 (aldehyde dehydrogenase 1 family, member L1): experiment (PMID 32203496)
